combined oxidative phosphorylation deficiency 13
Homo sapiens, Alliance of Genome Resources disease annotations

A combined oxidative phosphorylation deficiency characterized by development of severe neurological impairment in the first months of life that has material basis in homozygous or compound heterozygous mutation in the PNPT1 gene on chromosome 2p16.1.

Identifier: DOID:0111467
Synonyms: COMBINED OXIDATIVE PHOSPHORYLATION DEFECT TYPE 13; COXPD13
Parent terms: is a autosomal recessive disease; is a combined oxidative phosphorylation deficiency
Evidence codes: IAGP association of genotype and phenotype

Associated genes (1):
- PNPT1 (polyribonucleotide nucleotidyltransferase 1): implicated, IAGP
